abnormal intestine morphology
Mus musculus (genes given as human orthologs), Harmonizome dataset MPO Gene-Phenotype Associations

any structural anomaly of the digestive tube passing from the stomach to the anus, consisting of the small and large intestine divisions (Mammalian Phenotype Ontology, MP_0000477)

Link: http://www.informatics.jax.org/searches/Phat.cgi?id=MP:0000477
Set type: phenotype
Association: gene-phenotype associations from phenotyping studies of knockout mice
Measurement: association by various assays depending on phenotype

Genes (298):
BCR, THRA, ERRFI1, INVS, IL17RE, IL2, TLX2, SLC4A4, SLC26A3, TXNIP, NFKB1, SESTD1, GUCA2A, FGF9, MYD88, B3GNT6, SPINK1, GIMAP1-GIMAP5, NHERF1, LTBP4, RB1CC1, LTB, ID2, CTNNB1, CLCN3,
GRHL3, CDKN1C, CYBB, ELF3, PKDCC, ABCC4, PGLYRP4, NFIL3, SLC9A8, AEBP2, PITX2, FOXL1, TNS2, STX2, MAP3K14, PDGFC, POLG, MNX1, SHH, STAT1, JAK3, PLAGL2, SFN, TP53INP1, PLG,
HTR2A, KIT, SPDEF, RAG2, ERCC5, FOLR1, HOXA13, SNX27, DNAH11, FAT4, CLDN15, EDNRB, MUC2, LEP, TP63, ALPL, CA2, CBX2, SOAT2, CX3CR1, LOXL1, KRAS, BMP1, CRB3, STK11,
PTK6, CA9, MYCN, CD36, LEFTY2, MARK2, EPHB2, CDX2, TFF1, GPX1, EPCAM, ESR2, MMP9, SHROOM3, RECQL4, HDAC2, FLT4, RDH10, NUAK2, SLC51A, SLC9A3, BCAM, AXIN1, KIF26A, IL2RG,
MCM2, CFTR, GFRA1, BSCL2, ABL1, NLRP6, VIPR1, ANXA1, SMTN, FFAR2, GUCY1B1, EP300, TP73, SLC40A1, CYBA, SGPL1, MYC, PIGR, MAD2L2, NCF1, FBXL5, FHIT, PDX1, HOXD13, CCNG1,
PEX5, HPRT1, MYO1A, SGO1, IL4, MGAT2, FREM1, SLC22A4, ENPP7, TLR2, AGPAT2, C4A, GDNF, FERMT1, PGLYRP3, GNAI2, PGLYRP1, EDN3, ANP32B, MSH2, PITPNA, IL5, WNT5A, ICOS, ATG14,
CBFA2T2, PAX7, HR, MANBA, IL10, NEUROD1, GAST, RUNX1T1, FOXP3, NRIP1, DCHS1, MAN2C1, SALL4, ANGPT2, TDP2, PIK3CD, HEPH, KRT8, PPARD, SLC5A1, ZIC2, IL9, AEBP1, SOX10, CTSD,
BDNF, RC3H1, CELSR3, IL10RB, INPP5D, IL25, IGHM, WNT3A, WDPCP, BRCA1, PYCARD, E2F4, TERC, PIP, EZR, NKX2-3, IL4R, CYLD, PTGS2, KL, VDR, ANGPTL4, PYGO2, PDGFA, BCL2,
PTGS1, GFUS, IREB2, PRKG1, PODXL, TNIP1, RETNLB, IL22, FPR2, TGFB1, MAP3K8, ADA, RORC, PPARGC1A, IL6ST, PRKDC, ATG16L1, TFF3, RET, WAS, CGN, FEN1, TOX, HES1, IL13,
FGFR2, TNS3, TMPO, FUT7, GPC3, CHUK, ARAF, CCNE1, MUC5AC, TGFB3, LEPR, NFIX, TLR4, SEC23B, ADAM17, AGR2, KLF4, GCNT4, APC, TIE1, FADS2, EGFR, DACT1, YIPF6, PTEN,
TFF2, CEACAM1, MMP7, RASA1, RAD23B, PCSK5, SPIB, JMJD6, LIPA, PGLYRP2, GDF11, NOS1, SMAD3, EFEMP1, RELA, COL3A1, SLC12A2, RAB8A, MERTK, SLIT3, C3, KLF5, SLC19A1, AHR, IHH,
WASF1, SAV1, PLAU, HLX, GCNT3, NR1H4, TGFB2, NR5A2, TERT, IGF2BP1, HSD11B2, B4GALT1, LAMA5, TCF7L2, PROX1, GLI3, SPRY2, FGF10, MAP1LC3B, TP53, SMAD4, DLG1, RUNX3
